Set: PMC3102668-pone.0019774.s020.xls-LT5 Vs LT4-down Regulation-Human Gene
Species: Homo sapiens
Database: Enrichr library Rummagene signatures
Study: PMC3102668
Set type: gene sets mined from supplementary tables of open-access papers
Resource: https://rummagene.com/

Labelled down (14):
- ARL6IP5 (ARF like GTPase 6 interacting protein 5)
- ASNS (asparagine synthetase (glutamine-hydrolyzing))
- CDO1 (cysteine dioxygenase type 1)
- CHST10 (carbohydrate sulfotransferase 10)
- DPYSL3 (dihydropyrimidinase like 3)
- EIF4G2 (eukaryotic translation initiation factor 4 gamma 2)
- GAS2 (growth arrest specific 2)
- LDHA (lactate dehydrogenase A)
- MORF4L2 (mortality factor 4 like 2)
- PTN (pleiotrophin)
- STRAP (serine/threonine kinase receptor associated protein)
- TGFBI (transforming growth factor beta induced)
- THY1 (Thy-1 cell surface antigen)
- TMED2 (transmembrane p24 trafficking protein 2)
